sensory ataxic neuropathy, dysarthria, and ophthalmoparesis
Homo sapiens, Rat Genome Database disease ontology annotations

A mitochondrial metabolism disease characterized by mitochondrial dysfunction resulting in adult onset of sensory ataxic neuropathy, dysarthria, and progressive external ophthalmoparesis that has material basis in homozygous or compound heterozygous mutation in POLG on 15q26.1.

Identifier: DOID:0111276
Synonyms: ataxia neuropathy spectrum; ATAXIA NEUROPATHY SPECTRUM DISORDERS; autosomal recessive sensory ataxic neuropathy with mitochondrial DNA deletions; EPM5; MIRAS; mitochondrial recessive ataxia syndrome
Parent terms: is a autosomal recessive disease; is a motor peripheral neuropathy; is a ophthalmoplegia; is a mitochondrial metabolism disease; is a progressive myoclonus epilepsy; is a Dysarthria
Evidence codes: EXP inferred from experiment; IAGP association of genotype and phenotype

Genes annotated directly (5):
- PRICKLE2 (prickle planar cell polarity protein 2): IAGP from ClinVar PMID:24088041; IAGP from ClinVar PMID:28492532
- ABCA2 (ATP binding cassette subfamily A member 2): IAGP from ClinVar
- POLG (DNA polymerase gamma, catalytic subunit): EXP from CTD PMID:17923349; IAGP from ClinVar; IAGP from OMIM; 27 more
- TWNK (twinkle mtDNA helicase): EXP from CTD; IAGP from ClinVar; IAGP from ClinVar PMID:25741868; 2 more
- FBN2 (fibrillin 2): IAGP from ClinVar PMID:25326637
